positive regulation of interleukin-2 production
Homo sapiens, miEAA, miRPathDB GO Biological process mature

microRNAs (1):
- hsa-miR-892b
